Organism: Canis lupus familiaris
Source: Gene Ontology annotations
Aspect: biological process
Further genes annotated only to more specific terms: 1343
Evidence codes: IEA electronic annotation

Genes annotated directly: involved in, IEA (66):
OR56A4, OR51E2, OR51H2, OR51AB4, OR51T1, OR51A4, TBC1D8, OR51AI5, OR51A6, OR56B2D, NOTCH2, OR56A3C, OR51L1, OR51B4, OR51V21, A0A8I3P9X9, A0A8I3S223, KCNQ1, OR51M1, TBC1D9, OR51K1, BDKRB2, NPPB, OR51G2, LOC119864931,
OR51A8, LOC119864882, TRPA1, OR51B9, OR51V1B, A0A8I3N3H9, LOC485259, F11R, OR56B2, OR51L4, OR52I1, OR51A25, OR56B2C, OR51C1, A0A8I3PAJ1, OR51H1, OR51AC4, OR51S1, A0A8I3S4M5, OR51H5, A0A8I3PG08, HTR4, NOTCH3, OR56B6, NPPA,
OR56A1B, OR51L5, OR51A18, OR51B18, OR56A1, OR51F1, OR56A3D, OR51K2, A0A8I3N151, A0A8I3PCR6, LOC119864893, LOC119864887, TBC1D9B, OR56B1, OR51P1, OR51R1

GO term: system process
A multicellular organismal process carried out by any of the organs or tissues in an organ system. An organ system is a regularly interacting or interdependent group of organs or tissues that work together to carry out a biological objective.
Identifier: GO:0003008
Synonyms: organ system process
Parent terms: is a multicellular organismal process
Child terms with annotated genes: muscle system process (112); circulatory system process (190); renal system process (47); respiratory system process (3); excretion (10); digestive system process (40); nervous system process (1129); endocrine process (20)
